Organism: Pseudomonas aeruginosa PAO1
Source: Gene Ontology annotations
Aspect: molecular function
Evidence codes: IBA biological aspect of ancestor

Genes annotated directly (1):
- PA1360 (hypothetical protein): enables, IBA

GO term: threonine efflux transmembrane transporter activity
Enables the transfer of threonine from the inside of the cell to the outside of the cell across a membrane.
Identifier: GO:0015565
Synonyms: threonine efflux permease activity; threonine export transporter activity
Parent terms: is a L-threonine transmembrane transporter activity; is a L-amino acid efflux transmembrane transporter activity
